# KCNIP3 (potassium voltage-gated channel interacting protein 3)

Organism: Homo sapiens
Source: ChEA3 tissue library, urinary
Content: genes co-expressed with the factor in samples of this tissue

Co-expressed genes (300):
HYI, SLC4A3, ANKRD33B, PLA1A, TDRD9, GGT7, PACSIN2, FAM167A, CRTC2, ST3GAL3, PCSK4, ELFN2, CLCN7, MNMIP1, AC008268.2, BAIAP2L2, SLC39A13, DCLK2, ATN1, WNT5B, GAS6, AK5, SAP25, PRPF40B, STX1B,
TRIM46, CCN1, PTPN23, STK32B, TRIM63, GALNT14, TFE3, RFLNA, PTPRJ, PEX14, GPAT2, ZNF653, MAP3K14, NXF2B, CLSTN1, SDF4, ARHGAP4, ACTN4, XAB2, C11orf68, DTX3, SPEG, GRIK5, GPR143, BCAR1,
GLIS1, AXL, PHF1, FGFR1, CCDC61, MEF2D, MYO7A, PRKAG2, SYDE1, PHC2, CRELD1, SNTA1, TMEM171, POMGNT1, VEGFB, ABTB2, DUSP8P1, FOXE1, HECTD3, OXTR, ZMIZ2, PARP3, SYCP2, PPFIA4, MOK,
ZNF579, ZNF692, RAB11B, MAPKAPK2, ZDHHC1, NFYC, NFIC, DAQB-143M3.10, PCGF2, DENND4B, NPEPL1, RAB13, PTMS, DSCAML1, NXF2, CNTNAP1, NFE2L1, HPCAL1, CDK11A, PNPLA6, NKX6-3, ACTR1B, ZBTB17, CHRDL1, G0S2,
AZIN2, PPOX, ABTB1, ATXN7L2, ADCY8, TNFRSF14, DRC10, ARAF, TYK2, APBB3, RP11-309L24.4, LOXL2, DDX41, ACTG1P4, PITPNM2, SBK2, TRIM3, UNC93B2, NCOR2, FZD2, MYO7B, L1CAM, RHPN1, RUSF1, TMEM259,
RUSC2, STK36, IDH3G, RXRB, SORBS3, CARD10, CRMP1, STX4, HCN3, PLCB4, KIFC3, HABP2, LMF2, GPR108, PNMA5, NUAK2, IGSF8, ISM1, HIP1R, C3orf18, LPIN3, CTSF, SULT1C2, SIRPA, RHOT2,
GPR3, SPSB3, C10orf55, NAA80, MMP24, TCEA3, KCNH1, ZNF775, ZNF76, ARHGEF2, P3H2, RP5-1187M17.10, KCP, ABCA2, PPP2R5B, SLC25A4, RING1, SLC25A29, RNF31, FAHD2A, CDK11B, HMG20B, CUEDC1, SLC26A6, ACADVL,
NRBP2, DNM1, UNC93B5, SHISA4, HDAC11, ENKD1, P4HA2, DRC4, TBX15, SGK2, TTLL6, OTUD5, CALR, LDB1, PCIF1, TBC1D17, GDI1, SHOX2, NDUFV1, MDGA2, NFKB2, MAST2, PDLIM7, KLC4, GFRA1,
IP6K3, AC016708.2, TAF1C, TSPAN4, PPP1R12C, PISD, TRPT1, EHD1, MICAL3, SPPL2B, DRAP1, CLASRP, MYH9, GRIPAP1, ODAD2P1, DDIT3, RNF182, SUGP1, HSF4, WBP2, COL18A1, IFT122, RTL8C, ZFYVE27, ARL8A,
ARFGAP1, EFEMP2, LSM14B, MAP2K7, ROBO3, FIZ1, RPL39P5, TRIM8, RP11-134F2.8, DTNBP1, TPRA1, UBXN6, GAGE2A, TBC1D10A, LRRN4, FBXO17, MAP3K6, KAT5, ZFAND2B, ME3, ADCY5, MUS81, GET3, GPX4, AHDC1,
IPO13, BCL2L1, AMIGO1, PIP5K1C, RPSAP53, ANO8, NR0B2, EPS8L2, FAM20C, COTL1, AC090945.1, RP4-669L17.8, FRMPD2B, NPM2, RRBP1, PRKRIP1, NINL, RP11-100G15.7, ABCF3, CD99L2, SNX8, KLHL17, WHRN, KNDC1, HNF1B,
OBSL1, RETREG2, BCKDHA, CAP2, PKP4, GCGR, ZNF865, RBCK1, ATG4B, MAT2A, KCND1, WWC1, CTSA, CES4A, ZNF513, NEK2P4, FBXO2, CLSTN3, TAFAZZIN, RBM24, RAB11FIP5, TMEM53, DAPK3, RTN4R, CFAP96
